Organism: Drosophila melanogaster
Source: FlyBase phenotype annotations (phenotypic class, or the anatomical structure affected)

Genes whose perturbation gives this phenotype (2):
- ab (abrupt): ab<clu3> PMID:7498790; ab<1D> PMID:7498790; ab<clu-1> PMID:7498790; 2 more
- rho (rhomboid): rho<5> PMID:2110920

Phenotype: muscle cell of abdominal 6 dorsal oblique muscle 3
Any muscle cell (FBbt:00005074) that is part of some abdominal 6 dorsal oblique muscle 3 (FBbt:00058683).
Identifier: FBbt:00000876
Synonyms: A6 DO3 cell
Parent terms: is a muscle cell of A1-7 dorsal oblique muscle 3; is a abdominal 6 dorsal oblique muscle cell; part of abdominal 6 dorsal oblique muscle 3
